protease mediated signaling via protease-activated receptor 3
Homo sapiens, Rat Genome Database Pathway Ontology annotations

Protease-activated receptor 3 (PAR3/F2RL2) is primarily a target of coagulation factor 2, thrombin, but other proteases can prompt or disarm it. PAR3 is thought to not signal autonomously and require heterodimerization with other PARs.

Identifier: PW:0002610
Parent terms: is a protease mediated signaling pathway
Evidence codes: TAS traceable author statement

Genes annotated directly (2):
- F2 (coagulation factor II, thrombin): TAS PMID:27126649
- F2RL2 (coagulation factor II thrombin receptor like 2): TAS PMID:27126649
